FIGLA (folliculogenesis specific bHLH transcription factor)
Homo sapiens, ChEA3 tissue library, hematopoietic

Content: genes co-expressed with the factor in samples of this tissue

Co-expressed genes (300):
LINC03052 RP11-736G13.2 RP11-432M8.6 SLC22A31 SLC25A15P2 STH RP11-293B7.1 ELOCP23 KRT18P46 CTC-499B15.1 ALKAL1 FLACC1 TAS2R1 RP11-10I6.2 RP11-432M8.1 STMN1P2 UQCC5 PGBP RP11-119H12.5 CENPUP1 HSPE1P1 RP11-7F17.1 AC008132.14 RP11-293F5.8 VN1R78P
CTB-50E14.5 SGSM1 MYF6 C10orf67 RP11-498M14.2 SULT1C3 POLN MAGOH TMEM105 DZANK1 NXPH1 DNM1P46 DIP2C-AS1 IL40 WFDC5 RP11-624L12.1 DNAH2 FCSK MAP1LC3B2 ALKBH7 USF1 OTC RP1-274L7.4 MORN1 RP11-575C1.1
RP11-536C10.20 DNAAF1 CSF2RA FADS6 SENP2 PPP1R26P3 PNLIPRP2 SLC13A5 MICA SS18L2P2 SLC36A2 CYP19A1 PDE6C RP11-560I19.2 PHLDB3 LYPD5 TECPR1 RP11-435P24.2 HLA-T MTCO1P14 ZBTB11 OR5AP1P PSPN RP11-630D6.1 GRIK3
ETNPPL KLF2 PTER CFAP90 ZMYM5 LRRC74B RP4-792G4.3 EEF1B2P5 RBBP4 ZNF341 SH3GLB2 ART3 FKBP2 TMEM132C RP11-101E3.5 ZKSCAN7 TTC33 ABCC8 LEMD3 TRABD2B ATF4 AC005229.5 GCG ZNF480 CD93
SNRNP48 RP11-699A7.1 PTPRVP EIF3IP1 GLB1L EMC1 RP11-123C21.1 ZC3HAV1L MYL5 ZBTB7A PIAS2 CYB5B PDE4C CEP350 EGR3 KCNS2 CLUL1 ASIC4 PCDHGA6 GCLM CABP5 C4BPB RP11-726G23.12 PIPSL KYNUP2
TVP23C DNAJC17 TEX26 PCMTD1P2 RP11-193H5.2 ERC1 DHRSX VWC2 AGBL4 CDH12 CDH22 VARS2 RP11-5G18.2 DUOX1 SNRPGP20 SH3PXD2A BCL7C ISG20 NUCB1 OR4C50P DUSP18 CHAMP1 SMARCE1P5 HSP90AB7P ZNF467
CLIP1 FDXACB1 SREBF1 WDR26 LSM10 LDLRAD1 RP11-329N22.2 Z97634.3 ZNF714 CLDN18 ADGRF1 AIF1 STK38L RP11-347H15.2 ZNF766 GALNT6 RP11-648O15.1 OSBPL1A RRAGC GLCE SSX5 TRAPPC5 FAM216A RP11-536C10.3 FER1L5
EIF6 CASS4 PMS1 HSPE1P6 HNRNPA1P19 CLEC17A MUC7 AC009414.1 MBL1P TAF1L MTND3P22 ENDOV MAPK4 MROH9 RNASEK FTLP2 APOLD1 CHAF1A STK3 STAP2 RTN4 EFR3B TUBB4BP7 ZFAND5 ZNF674
CHST9 POMT2 SLC47A1 RP11-165H4.2 MERTK VDR ERP29P1 NPM1P48 AC004953.1 CH17-12M21.1 XAF1 TAF13 AC016712.1 SIGLEC8 TRIM6 STIL CTSV GYG2P1 RP3-412A9.12 KCNMB1 KB-1980E6.2 SPACA9 PDP2 ZNF253 TERF1P4
RP11-220D10.1 VENTXP4 DDX6P2 ZNF567 RBMY2FP ATF4P4 CEP164P1 VAPA ZNF737 GPALPP1 LY6G5B VPS33B SLC2A11 ZNF385A RPS17P5 LHX2 AC007881.4 TMEM215 CTD-2013N17.1 NFIL3 TIGAR SYNGR2 RP11-350G24.2 SP140L CEBPD
CCDC90B RP11-109F19.1 PXDNL FBXL8 LRRC57 RP11-782E2.2 CPA4 PTP4A1P5 RP11-774G5.1 CDCA4P2 BRWD1P3 CTD-3216D2.4 PIN1P1 POLB POTEB IL38 TTLL2 RP11-172F4.2 COQ10A CFAP206 CTCFL LRTOMT GAPDHP36 AC110926.4 HSPE1P20
RP11-465K4.4 LL22NC03-84E4.13 CCDC60 CNTN3 RP11-95I19.2 RP11-846F4.6 CPT1B ARHGEF15 RP11-187E13.3 TBC1D29P ZCCHC4 CFAP68 MAP3K2 EIF5AP2 RP11-454F8.2 FAM197Y6 RAB41 CD86 RARRES2P8 LRTM1 PICK1 UBOX5 RPUSD1 HMGN2P41 PLP2
